# reproductive system (part 2 of 3)

Organism: Mus musculus
Source: Alliance of Genome Resources curated wild-type expression
Aspect: anatomical structure
Further genes annotated only to more specific terms: 7334

Genes expressed here, continued:
- Cox6b2: (TS22, RNA in situ) PMID:14681479
- Six5: (TS22, RNA in situ) PMID:14681479
- Mybbp1a: (TS22, RNA in situ) PMID:14681479
- Polr3e: (TS22, RNA in situ) PMID:14681479
- Rbm4: (TS22, RNA in situ) PMID:14681479
- Pmel: (TS22, RNA in situ) PMID:14681479
- Mgp: (TS22, RNA in situ) PMID:14681479
- Sox9: (TS22, RNA in situ) PMID:14681479; (TS17, immunohistochemistry) PMID:35317954
- Dpm1: (TS22, RNA in situ) PMID:14681479
- Stag2 (STAG2 cohesin complex component): (TS22, RNA in situ) PMID:14681479
- Inmt: (TS22, RNA in situ) PMID:14681479
- Ctnna2: (TS22, RNA in situ) PMID:14681479
- Atp5mc3: (TS22, RNA in situ) PMID:14681479
- Acadsb: (TS22, RNA in situ) PMID:14681479
- Rspo1: (TS25, RNA in situ); (TS28, RNA in situ)
- Foxi1 (forkhead box I1): (TS22, RNA in situ) PMID:14681479
- Rrm1: (TS22, RNA in situ) PMID:14681479
- Mapk8ip2: (TS22, RNA in situ) PMID:14681479
- Nt5m: (TS22, RNA in situ) PMID:14681479
- Ap2m1: (TS22, RNA in situ) PMID:14681479
- Lix1: (TS22, RNA in situ) PMID:14681479
- Slc1a5: (TS22, RNA in situ) PMID:14681479
- Ugdh: (TS22, RNA in situ) PMID:14681479
- Ncam2: (TS22, RNA in situ) PMID:14681479
- Lpcat4: (TS22, RNA in situ) PMID:14681479
- Smc4: (TS22, RNA in situ) PMID:14681479
- Vim: (TS22, RNA in situ) PMID:14681479
- Asah1: (TS22, RNA in situ) PMID:14681479
- Gne: (TS22, RNA in situ) PMID:14681479
- Nfe2l2: (TS22, RNA in situ) PMID:14681479
- Me2: (TS22, RNA in situ) PMID:14681479
- Col26a1: (TS23, RNA in situ) PMID:21267068
- Rars1: (TS22, RNA in situ) PMID:14681479
- Msx2: (TS22, RNA in situ) PMID:14681479; (TS21, RNA in situ)
- Wnt2: (TS25, RNA in situ); (TS28, RNA in situ)
- Nt5c2: (TS22, RNA in situ) PMID:14681479
- Foxm1 (forkhead box M1): (TS22, RNA in situ) PMID:14681479
- Rec8: (TS22, RNA in situ) PMID:14681479
- Mthfsl: (TS22, RNA in situ) PMID:14681479
- Nkx2-1: (TS22, RNA in situ) PMID:14681479
- Slfn3: (TS22, RNA in situ) PMID:14681479
- Cd34: (TS25, RNA in situ); (TS27, RNA in situ)
- Tle5: (TS22, RNA in situ) PMID:14681479
- Grin1: (TS22, RNA in situ) PMID:14681479
- Btc: (TS23, RNA in situ)
- Meis2: (TS22, RNA in situ) PMID:14681479
- Tab2: (TS22, RNA in situ) PMID:14681479
- Eps8l3: (TS22, RNA in situ) PMID:14681479
- Prmt2: (TS22, RNA in situ) PMID:14681479
- Glrb (glycine receptor, beta subunit): (TS22, RNA in situ) PMID:14681479
- Adar: (TS22, RNA in situ) PMID:14681479
- Tgfbr1: (TS22, RNA in situ) PMID:14681479
- Suv39h2: (TS22, RNA in situ) PMID:14681479
- Trp53inp1: (TS22, RNA in situ) PMID:14681479
- Zfand5: (TS22, RNA in situ) PMID:14681479
- Fgf18: (TS22, RNA in situ) PMID:14681479
- Slc17a4: (TS22, RNA in situ) PMID:14681479
- Ndufs5: (TS22, RNA in situ) PMID:14681479
- Nars1: (TS22, RNA in situ) PMID:14681479
- Cant1: (TS22, RNA in situ) PMID:14681479
- Rad54b: (TS22, RNA in situ) PMID:14681479
- Abat: (TS22, RNA in situ) PMID:14681479
- Mid2: (TS22, RNA in situ) PMID:14681479
- Uox: (TS22, RNA in situ) PMID:14681479
- Map2k1: (TS22, RNA in situ) PMID:14681479
- Hpgds (hematopoietic prostaglandin D synthase): (TS22, RNA in situ) PMID:14681479
- Fzd6: (TS22, RNA in situ) PMID:14681479; (TS19, RNA in situ) PMID:18364260
- Pgrmc1: (TS22, RNA in situ) PMID:14681479
- Fmr1nb: (TS21, RNA in situ)
- Hadh: (TS22, RNA in situ) PMID:14681479
- Idh3g: (TS22, RNA in situ) PMID:14681479
- Sec11a: (TS22, RNA in situ) PMID:14681479
- Septin5: (TS22, RNA in situ) PMID:14681479
- B3gnt7: (TS22, RNA in situ) PMID:14681479
- Kifc1: (TS22, RNA in situ) PMID:14681479
- Rfx7: (TS22, RNA in situ) PMID:14681479
- Cfap410: (TS22, RNA in situ) PMID:14681479
- Cldn6: (TS20, RNA in situ)
- Rora: (TS22, RNA in situ) PMID:14681479
- Dnmt3a: (TS27, RNA in situ); (TS26, RNA in situ); 4 more
- Hsd17b4: (TS22, RNA in situ) PMID:14681479
- Jade3: (TS22, RNA in situ) PMID:14681479
- Hmox2: (TS22, RNA in situ) PMID:14681479
- Bmp4: (TS22, RNA in situ) PMID:14681479
- Twf2: (TS22, RNA in situ) PMID:14681479
- Hk2: (TS22, RNA in situ) PMID:14681479
- Glrx2: (TS22, RNA in situ) PMID:14681479
- Qdpr: (TS22, RNA in situ) PMID:14681479
- Magi2: (TS20, RNA in situ) PMID:14529612
- Arhgap5: (TS22, RNA in situ) PMID:14681479
- Pde4d: (TS22, RNA in situ) PMID:14681479
- Bcan (brevican): (TS22, RNA in situ) PMID:14681479
- Mecom: (TS22, RNA in situ) PMID:14681479
- Cdh3: (TS22, RNA in situ) PMID:14681479
- Hs3st3b1: (TS22, RNA in situ) PMID:14681479
- Acss2: (TS22, RNA in situ) PMID:14681479
- Fzd7: (TS22, RNA in situ) PMID:14681479; (TS25, RNA in situ)
- Hes6: (TS22, RNA in situ) PMID:14681479
- Atp1b1: (TS22, RNA in situ) PMID:14681479
- Gpr88: (TS22, RNA in situ) PMID:14681479
- Sdhd: (TS22, RNA in situ) PMID:14681479
- Urod: (TS22, RNA in situ) PMID:14681479
- Pofut2: (TS22, RNA in situ) PMID:14681479
- Idh3b: (TS22, RNA in situ) PMID:14681479
- Pla2g12a: (TS22, RNA in situ) PMID:14681479
- Man1a2: (TS22, RNA in situ) PMID:14681479
- Tmem50b: (TS22, RNA in situ) PMID:14681479
- Melk (maternal embryonic leucine zipper kinase): (TS22, RNA in situ) PMID:14681479
- Smad2: (TS20, immunohistochemistry) PMID:12799085
- Nfs1: (TS22, RNA in situ) PMID:14681479
- Ndufb9: (TS22, RNA in situ) PMID:14681479
- Etv1: (TS25, RNA in situ)
- Tcf21: (TS21, knock-in reporter) PMID:10944221
- Prkaca: (TS22, RNA in situ) PMID:14681479
- Art4 (ADP-ribosyltransferase 4): (TS22, RNA in situ) PMID:14681479
- Lynx1: (TS22, RNA in situ) PMID:14681479
- Ywhae: (TS22, RNA in situ) PMID:14681479
- Penk (preproenkephalin): (TS22, RNA in situ) PMID:14681479
- Acat2: (TS22, RNA in situ) PMID:14681479
- Efna5: (TS22, RNA in situ) PMID:14681479
- Eno2: (TS22, RNA in situ) PMID:14681479
- Gtf2e1 (general transcription factor II E, polypeptide 1 (alpha subunit)): (TS22, RNA in situ) PMID:14681479
- Anxa5: (TS23, RNA in situ) PMID:21267068
- Bmp7: (TS19, knock-in reporter) PMID:19159697; (TS20, knock-in reporter) PMID:19159697; 1 more
- Gmppb (GDP-mannose pyrophosphorylase B): (TS22, RNA in situ) PMID:14681479
- Uqcr10: (TS22, RNA in situ) PMID:14681479
- Pld1: (TS22, RNA in situ) PMID:14681479
- Cdk5r1 (cyclin dependent kinase 5, regulatory subunit 1): (TS22, RNA in situ) PMID:14681479
- Anxa8: (TS23, RNA in situ)
- Plpp1: (TS22, RNA in situ) PMID:14681479
- Man1a: (TS22, RNA in situ) PMID:14681479
- Pde2a: (TS22, RNA in situ) PMID:14681479
- Il11ra2: (TS23, RNA in situ) PMID:21267068
- Chrd: (TS22, RNA in situ) PMID:14681479
- Bicral: (TS22, RNA in situ) PMID:14681479
- Pimreg: (TS23, RNA in situ) PMID:21267068
- Erg: (TS23, RNA in situ) PMID:10704859; (TS22, RNA in situ) PMID:14681479; 2 more
- Boc: (TS21, RNA in situ) PMID:11891987; (TS25, RNA in situ) PMID:11891987
- Trip13: (TS22, RNA in situ) PMID:14681479
- Csnk2b: (TS23, immunohistochemistry) PMID:8184654; (TS23, RNA in situ) PMID:8184654
- Dhfr: (TS22, RNA in situ) PMID:14681479
- Suclg2: (TS22, RNA in situ) PMID:14681479
- Enoph1: (TS22, RNA in situ) PMID:14681479
- Tecr: (TS22, RNA in situ) PMID:14681479
- Dkk4 (dickkopf WNT signaling pathway inhibitor 4): (TS22, RNA in situ) PMID:14681479
- Slc27a1: (TS22, RNA in situ) PMID:14681479
- Pde7a: (TS22, RNA in situ) PMID:14681479
- Resf1: (TS24, RNA in situ) PMID:15861396
- Aadac: (TS22, RNA in situ) PMID:14681479
- Ptgds: (TS22, RNA in situ) PMID:14681479
- Sv2c: (TS22, RNA in situ) PMID:14681479
- Btg3: (TS22, RNA in situ) PMID:14681479
- P4ha3 (procollagen-proline, 2-oxoglutarate 4-dioxygenase (proline 4-hydroxylase), alpha polypeptide III): (TS22, RNA in situ) PMID:14681479
- Bdh1: (TS22, RNA in situ) PMID:14681479
- Syt2: (TS22, RNA in situ) PMID:14681479
- Bace2: (TS22, RNA in situ) PMID:14681479
- Me3: (TS22, RNA in situ) PMID:14681479
- Papola (poly (A) polymerase alpha): (TS22, RNA in situ) PMID:14681479
- Pnliprp1: (TS22, RNA in situ) PMID:14681479
- Scmh1: (TS25, RNA in situ)
- Tle1 (transducin-like enhancer of split 1): (TS22, RNA in situ) PMID:14681479
- Eva1c: (TS22, RNA in situ) PMID:14681479
- Gpd2: (TS22, RNA in situ) PMID:14681479
- Runx3: (TS22, RNA in situ) PMID:14681479
- Acsbg1: (TS22, RNA in situ) PMID:14681479
- Gm20186: (TS22, RNA in situ) PMID:14681479
- Cda: (TS22, RNA in situ) PMID:14681479
- Cbfb: (TS22, RNA in situ) PMID:14681479
- Itih5: (TS20, RT-PCR) PMID:23539898; (TS19, RT-PCR) PMID:23539898; 1 more
- Hgd: (TS22, RNA in situ) PMID:14681479
- Fah: (TS22, RNA in situ) PMID:14681479
- Col3a1: (TS23, RNA in situ) PMID:21267068
- Cdkn1a: (TS22, RNA in situ) PMID:14681479
- Vldlr: (TS22, RNA in situ) PMID:14681479
- Myf5: (TS22, RNA in situ) PMID:14681479
- Rara: (TS22, RNA in situ) PMID:14681479
- Rcn1: (TS23, RNA in situ) PMID:21267068
- Gadd45g: (TS22, RNA in situ) PMID:14681479
- Chrna4: (TS22, RNA in situ) PMID:14681479
- Kcnk1: (TS23, RNA in situ)
- Six2: (TS22, RNA in situ) PMID:14681479
- Plk2: (TS22, RNA in situ) PMID:14681479
- Ugt1a6a: (TS22, RNA in situ) PMID:14681479
- L3mbtl1: (TS22, RNA in situ) PMID:14681479
- Spdef: (TS22, RNA in situ) PMID:14681479
- Cdkn1c (cyclin dependent kinase inhibitor 1C): (TS22, RNA in situ) PMID:14681479
- Ndufs1: (TS22, RNA in situ) PMID:14681479
- Hmgcs1: (TS22, RNA in situ) PMID:14681479
- Mgat2: (TS22, RNA in situ) PMID:14681479
- Tfap2c: (TS21, RNA in situ)
- Gabrb1: (TS22, RNA in situ) PMID:14681479
- Hspb7: (TS22, RNA in situ) PMID:14681479
- Dgkg: (TS22, RNA in situ) PMID:14681479
- Aco1: (TS22, RNA in situ) PMID:14681479
- Rps6ka2: (TS22, RNA in situ) PMID:14681479
- Foxo3: (TS22, RNA in situ) PMID:14681479
- Ganab (alpha glucosidase 2 alpha neutral subunit): (TS22, RNA in situ) PMID:14681479
- B3gat2: (TS22, RNA in situ) PMID:14681479
- Epha4: (TS22, RNA in situ) PMID:14681479
- Fgfr1: (TS22, RNA in situ) PMID:14681479
- Mettl8: (TS23, RNA in situ) PMID:21267068
- Gabrb2: (TS22, RNA in situ) PMID:14681479
- Hoxd11 (homeobox D11): (TS22, RNA in situ) PMID:14681479
- Wnt16: (TS25, RNA in situ)
- P3h4: (TS22, RNA in situ) PMID:14681479
- Nme7: (TS22, RNA in situ) PMID:14681479
- Adcy9: (TS22, RNA in situ) PMID:14681479
- Atp7b: (TS22, RNA in situ) PMID:14681479
- Gucy1a1: (TS22, RNA in situ) PMID:14681479
- Setmar: (TS22, RNA in situ) PMID:14681479
- Nek6: (TS22, RNA in situ) PMID:14681479
- Atp1a1: (TS22, RNA in situ) PMID:14681479
- Runx1: (TS22, RNA in situ) PMID:14681479
- Acsl1: (TS22, RNA in situ) PMID:14681479
- Abracl: (TS22, RNA in situ) PMID:14681479
- Trappc10: (TS22, RNA in situ) PMID:14681479
- Ppox: (TS22, RNA in situ) PMID:14681479
- Col6a1: (TS20, RNA in situ); (TS22, RNA in situ) PMID:14681479
- Gucy1b1: (TS22, RNA in situ) PMID:14681479
- Aldoc: (TS22, RNA in situ) PMID:14681479
- Jund (jun D proto-oncogene, AP-1 transcription factor subunit): (TS22, RNA in situ) PMID:14681479
- Acss1: (TS22, RNA in situ) PMID:14681479
- Lox: (TS22, RNA in situ) PMID:14681479
- Taf3: (TS22, RNA in situ) PMID:14681479
- Maf: (TS21, RNA in situ)
- Aurkb: (TS22, RNA in situ) PMID:14681479
- Cs: (TS22, RNA in situ) PMID:14681479
- Rpp25 (ribonuclease P/MRP 25 subunit): (TS22, RNA in situ) PMID:14681479
- Sprr1a: (TS28, RNA in situ); (TS22, RNA in situ) PMID:14681479; 1 more
- Mapk6: (TS22, RNA in situ) PMID:14681479
- Kcnj15: (TS22, RNA in situ) PMID:14681479
- Por: (TS22, RNA in situ) PMID:14681479
- Fgf11: (TS22, RNA in situ) PMID:14681479
- Muc15: (TS23, RNA in situ)
- Gcat: (TS23, RNA in situ) PMID:21267068; (TS22, RNA in situ) PMID:14681479
- Pttg1ip: (TS22, RNA in situ) PMID:14681479
- Mpo: (TS22, RNA in situ) PMID:14681479
- Atf6b: (TS22, RNA in situ) PMID:14681479
- Akr1b1: (TS22, RNA in situ) PMID:14681479
- Slc19a1: (TS22, RNA in situ) PMID:14681479
- Calm1: (TS22, RNA in situ) PMID:14681479
- Gsta4: (TS22, RNA in situ) PMID:14681479
- Apobec3: (TS22, RNA in situ) PMID:14681479
- Uros: (TS22, RNA in situ) PMID:14681479
- Cox7c: (TS22, RNA in situ) PMID:14681479
- Mtr: (TS22, RNA in situ) PMID:14681479
- Mcm7: (TS22, RNA in situ) PMID:14681479
- Nudt21 (nudix hydrolase 21): (TS22, RNA in situ) PMID:14681479
- Mab21l1: (TS22, RNA in situ) PMID:10349626
- Ccn1 (cellular communication network factor 1): (TS22, RNA in situ) PMID:14681479
- Wnt2b: (TS25, RNA in situ); (TS19, RNA in situ) PMID:18364260; 1 more
- Cenpf: (TS22, RNA in situ) PMID:14681479
- Ppa1: (TS22, RNA in situ) PMID:14681479
- Adcy5: (TS22, RNA in situ) PMID:14681479
- Notch3: (TS22, RNA in situ) PMID:14681479
- Taldo1: (TS22, RNA in situ) PMID:14681479
- Fkbp3: (TS22, RNA in situ) PMID:14681479
- Msx1 (msh homeobox 1): (TS17, RNA in situ) PMID:1353971; (TS25, RNA in situ)
- Cited2: (TS22, RNA in situ) PMID:14681479
- Strn4: (TS23, RNA in situ) PMID:21267068
- Fh1: (TS22, RNA in situ) PMID:14681479
- Haus6: (TS22, RNA in situ) PMID:14681479
- Phox2a (paired-like homeobox 2a): (TS22, RNA in situ) PMID:14681479
- Pax7: (TS22, RNA in situ) PMID:14681479
- Pde8b: (TS22, RNA in situ) PMID:14681479
- Npr2: (TS22, RNA in situ) PMID:14681479
- Cdon: (TS25, RNA in situ) PMID:10974670
- Grik1 (glutamate receptor, ionotropic, kainate 1): (TS22, RNA in situ) PMID:14681479
- Cdh1: (TS22, RNA in situ) PMID:14681479; (TS28, RNA in situ); 1 more
- Cyp51: (TS22, RNA in situ) PMID:14681479
- Fzd3: (TS22, RNA in situ) PMID:14681479
- Gas5: (TS22, RNA in situ) PMID:14681479
- Foxf2: (TS22, RNA in situ) PMID:14681479
- Chst2: (TS22, RNA in situ) PMID:14681479
- Ndufa7: (TS22, RNA in situ) PMID:14681479
- Snai1: (TS25, RNA in situ); (TS22, RNA in situ) PMID:14681479
- Cndp1: (TS22, RNA in situ) PMID:14681479
- Gbp2: (TS22, RNA in situ) PMID:14681479
- Phf2: (TS22, RNA in situ) PMID:14681479
- Alg3: (TS22, RNA in situ) PMID:14681479
- Ptgis: (TS22, RNA in situ) PMID:14681479
- Cstb: (TS22, RNA in situ) PMID:14681479
- Ext2: (TS22, RNA in situ) PMID:14681479
- Fads1: (TS22, RNA in situ) PMID:14681479
- Slc22a17: (TS22, RNA in situ) PMID:14681479
- Mthfs: (TS22, RNA in situ) PMID:14681479
- Pcdh17: (TS22, RNA in situ) PMID:14681479
- Map3k14: (TS22, RNA in situ) PMID:14681479
- Phgdh: (TS22, RNA in situ) PMID:14681479
- Pgam2 (phosphoglycerate mutase 2): (TS22, RNA in situ) PMID:14681479
- Syt13: (TS22, RNA in situ) PMID:14681479
- Phactr2 (phosphatase and actin regulator 2): (TS23, RNA in situ) PMID:21267068
- Idi1: (TS22, RNA in situ) PMID:14681479
- Acadm: (TS22, RNA in situ) PMID:14681479
- Dnmt3l: (TS22, RNA in situ) PMID:14681479
- Mecp2: (TS22, RNA in situ) PMID:14681479
- Atp6v0a1: (TS22, RNA in situ) PMID:14681479
- Pla2g4e: (TS22, RNA in situ) PMID:14681479
- Dars1: (TS22, RNA in situ) PMID:14681479
- Gng10: (TS23, RNA in situ) PMID:21267068
- Siah1b: (TS22, RNA in situ) PMID:14681479
- Dkk1 (dickkopf WNT signaling pathway inhibitor 1): (TS22, RNA in situ) PMID:14681479
- Myh10: (TS23, RNA in situ) PMID:21267068
- Klf13 (Kruppel-like transcription factor 13): (TS22, RNA in situ) PMID:14681479
- Galnt17: (TS22, RNA in situ) PMID:14681479
- Sox11: (TS22, RNA in situ) PMID:14681479
- Maged1: (TS23, RNA in situ) PMID:21267068
- Nr2f1: (TS19, RNA in situ) PMID:7947324
- Pln: (TS22, RNA in situ) PMID:14681479
- Jarid2: (TS22, RNA in situ) PMID:14681479
- Map2k3: (TS22, RNA in situ) PMID:14681479
- Adhfe1: (TS22, RNA in situ) PMID:14681479
- Wnt6: (TS22, RNA in situ) PMID:14681479; (TS19, RNA in situ) PMID:18364260; 2 more
- Adcy2: (TS22, RNA in situ) PMID:14681479
- Wnt10a: (TS25, RNA in situ); (TS28, RNA in situ)
- Chst15: (TS22, RNA in situ) PMID:14681479
- Lhx8: (TS22, RNA in situ) PMID:14681479
- Hoxd13: (TS19, RNA in situ) PMID:9342042
- Zfp422: (TS23, RNA in situ) PMID:21267068
- Zfp423 (zinc finger protein 423): (TS22, RNA in situ) PMID:14681479
- Acad9: (TS22, RNA in situ) PMID:14681479
- Supt16: (TS22, RNA in situ) PMID:14681479
- Igfbp2: (TS21, RNA in situ)
- Galnt3: (TS22, RNA in situ) PMID:14681479
- Acsl5: (TS22, RNA in situ) PMID:14681479
- Hoxc9: (TS23, RNA in situ) PMID:1723949
- Mdk: (TS22, RNA in situ) PMID:14681479
- Mthfd1l: (TS22, RNA in situ) PMID:14681479
- Ptbp2: (TS22, RNA in situ) PMID:14681479
- Dhcr24: (TS22, RNA in situ) PMID:14681479
- Adcy4: (TS22, RNA in situ) PMID:14681479
- Grhl1: (TS23, RNA in situ) PMID:16831572; (TS25, RNA in situ) PMID:16831572
- Akap8: (TS22, RNA in situ) PMID:14681479
- Dlx2: (TS22, RNA in situ) PMID:14681479
- Tst (thiosulfate sulfurtransferase, mitochondrial): (TS22, RNA in situ) PMID:14681479
- Lrig1: (TS22, RNA in situ) PMID:14681479
- Prrx1: (TS22, RNA in situ) PMID:14681479
- Sult2b1: (TS22, RNA in situ) PMID:14681479
- Tjp2 (tight junction protein 2): (TS27, RNA in situ); (TS23, RNA in situ)
- Uchl1: (TS22, RNA in situ) PMID:14681479
- Entpd1: (TS22, RNA in situ) PMID:14681479
- Ppp2r1a: (TS22, RNA in situ) PMID:14681479
- Csl: (TS22, RNA in situ) PMID:14681479
- Tnrc6a: (TS22, RNA in situ) PMID:14681479
- Zfhx4: (TS21, RNA in situ)
- Plxnb1 (plexin B1): (TS22, RNA in situ) PMID:14681479
- Setd5: (TS22, RNA in situ) PMID:14681479
- Suv39h1: (TS22, RNA in situ) PMID:14681479
- Bambi: (TS22, RNA in situ) PMID:14681479
- Dgat2 (diacylglycerol O-acyltransferase 2): (TS22, RNA in situ) PMID:14681479
- Ptgs1: (TS22, RNA in situ) PMID:14681479
- Sema3c: (TS25, RNA in situ); (TS22, RNA in situ) PMID:14681479
- Ca10: (TS22, RNA in situ) PMID:14681479
- Aldh7a1: (TS22, RNA in situ) PMID:14681479
- Btf3l4: (TS22, RNA in situ) PMID:14681479
- Kdr: (TS25, RNA in situ)
- Tpi1: (TS22, RNA in situ) PMID:14681479
- Ilf3: (TS25, RNA in situ)
- Ndufb3: (TS22, RNA in situ) PMID:14681479
- Rbm11: (TS22, RNA in situ) PMID:14681479
- Stil (Scl/Tal1 interrupting locus): (TS22, RNA in situ) PMID:14681479
- Chodl: (TS22, RNA in situ) PMID:14681479
- Lta4h: (TS22, RNA in situ) PMID:14681479
- Asl: (TS22, RNA in situ) PMID:14681479
- Igsf5: (TS22, RNA in situ) PMID:14681479
- Pank1: (TS22, RNA in situ) PMID:14681479
- Tubb4a: (TS22, RNA in situ) PMID:14681479
- Plcb3 (phospholipase C, beta 3): (TS22, RNA in situ) PMID:14681479
- Nkx3-1: (TS28, RNA in situ); (TS27, RNA in situ); 2 more
- Crls1: (TS22, RNA in situ) PMID:14681479
- Gpi1: (TS22, RNA in situ) PMID:14681479
- Map2k6: (TS22, RNA in situ) PMID:14681479
- Epcam: (TS22, RNA in situ) PMID:14681479
- Spdya (speedy/RINGO cell cycle regulator family, member A): (TS23, RNA in situ); (TS21, RNA in situ); 1 more
- Ywhag: (TS22, RNA in situ) PMID:14681479
- Wars2: (TS22, RNA in situ) PMID:14681479
- Kif5b: (TS22, RNA in situ) PMID:14681479
- Aldh1a3: (TS22, RNA in situ) PMID:14681479; (TS21, RNA in situ)
- Nudt2: (TS22, RNA in situ) PMID:14681479
- Cpt2: (TS22, RNA in situ) PMID:14681479
- Ascl2 (achaete-scute family bHLH transcription factor 2): (TS22, RNA in situ) PMID:14681479
- Mki67: (TS22, RNA in situ) PMID:14681479
- Actr10: (TS22, RNA in situ) PMID:14681479
- Foxa1: (TS20, RNA in situ)
- Atm (ataxia telangiectasia mutated): (TS22, RNA in situ) PMID:14681479
- Wt1: (TS25, RNA in situ); (TS21, RNA in situ) PMID:8382938; 1 more
- Chst11: (TS22, RNA in situ) PMID:14681479
- Rhobtb3: (TS23, RNA in situ) PMID:21267068
- Hsd11b2: (TS22, RNA in situ) PMID:14681479
- Hagh: (TS22, RNA in situ) PMID:14681479
- Cdk2: (TS22, RNA in situ) PMID:14681479
- Fars2: (TS22, RNA in situ) PMID:14681479
- Dtymk: (TS22, RNA in situ) PMID:14681479
- Nr1d2: (TS22, RNA in situ) PMID:14681479
- Cd81: (TS22, RNA in situ) PMID:14681479
- Klhl4: (TS21, RNA in situ)
- Cox6c: (TS22, RNA in situ) PMID:14681479
- Cyp11a1: (TS22, RNA in situ) PMID:14681479
- Col4a1: (TS22, RNA in situ) PMID:14681479
- Elf2: (TS22, RNA in situ) PMID:14681479
- Gstm5: (TS22, RNA in situ) PMID:14681479
- Podxl: (TS22, RNA in situ) PMID:14681479
- Grhl2 (grainyhead like transcription factor 2): (TS25, RNA in situ) PMID:16831572; (TS25, RNA in situ); 2 more
- Cyp26b1: (TS22, RNA in situ) PMID:14681479
- Ctnna1: (TS22, RNA in situ) PMID:14681479
- Ldha: (TS22, RNA in situ) PMID:14681479
- Hspb8: (TS22, RNA in situ) PMID:14681479
- Crb1: (TS22, RNA in situ) PMID:14681479
- Upk1b: (TS25, RNA in situ)
- Gls: (TS22, RNA in situ) PMID:14681479
- Rrm2b: (TS22, RNA in situ) PMID:14681479
- Kif5a: (TS22, RNA in situ) PMID:14681479
- Arx: (TS22, RNA in situ) PMID:14681479
- Ldhc: (TS22, RNA in situ) PMID:14681479
- Itsn1: (TS22, RNA in situ) PMID:14681479
- Efnb3: (TS22, RNA in situ) PMID:14681479
- Psap: (TS22, RNA in situ) PMID:14681479
- Fyn: (TS22, RNA in situ) PMID:14681479
- Nme2: (TS22, RNA in situ) PMID:14681479
- Ldb3: (TS22, RNA in situ) PMID:14681479
- Ndufa9: (TS22, RNA in situ) PMID:14681479
- Ptdss1 (phosphatidylserine synthase 1): (TS22, RNA in situ) PMID:14681479
- Mif: (TS22, RNA in situ) PMID:14681479; (TS20, RNA in situ); 1 more
- Sox4: (TS22, RNA in situ) PMID:14681479
- Cars1: (TS22, RNA in situ) PMID:14681479
- Maoa: (TS22, RNA in situ) PMID:14681479
- Jun: (TS22, RNA in situ) PMID:14681479
- Acad8: (TS22, RNA in situ) PMID:14681479
- Asns: (TS22, RNA in situ) PMID:14681479
- Pck2: (TS22, RNA in situ) PMID:14681479
- Enc1: (TS22, RNA in situ) PMID:14681479
- Gys1: (TS22, RNA in situ) PMID:14681479
- Adcy6: (TS22, RNA in situ) PMID:14681479
- Polr1c: (TS22, RNA in situ) PMID:14681479
- Gata2: (TS22, RNA in situ) PMID:14681479; (TS25, RNA in situ)
- Gjb2: (TS22, RNA in situ) PMID:14681479; (TS21, RNA in situ)
- Pparg: (TS22, RNA in situ) PMID:14681479
- Uncx: (TS22, RNA in situ) PMID:14681479
- Rif1: (TS20, northern) PMID:15042697
- Smpd1: (TS22, RNA in situ) PMID:14681479
- Hoxd8: (TS22, RNA in situ) PMID:14681479
- Atp6v1b1: (TS22, RNA in situ) PMID:14681479; (TS23, RNA in situ) PMID:21267068
- Adamts5: (TS22, RNA in situ) PMID:14681479
- Adamts1: (TS22, RNA in situ) PMID:14681479
- Ddah2: (TS22, RNA in situ) PMID:14681479
- Pak4: (TS22, RNA in situ) PMID:14681479
- Acot1: (TS22, RNA in situ) PMID:14681479
- Eaf2: (TS25, RNA in situ)
- Irx3: (TS22, RNA in situ) PMID:14681479
- Ddr2: (TS25, RNA in situ)
- Ctps1: (TS22, RNA in situ) PMID:14681479
- Npepps: (TS22, RNA in situ) PMID:14681479
- Ca11: (TS22, RNA in situ) PMID:14681479
- Avp: (TS22, RNA in situ) PMID:14681479
- Septin7 (septin 7): (TS22, RNA in situ) PMID:14681479
- Ak3: (TS22, RNA in situ) PMID:14681479
- Gja1 (gap junction protein, alpha 1): (TS22, RNA in situ) PMID:14681479
- Cnot6: (TS22, RNA in situ) PMID:14681479
- Clybl: (TS22, RNA in situ) PMID:14681479
- Sv2a: (TS22, RNA in situ) PMID:14681479
- Pkia: (TS22, RNA in situ) PMID:14681479
- Epha7: (TS22, RNA in situ) PMID:14681479
- Idh1: (TS22, RNA in situ) PMID:14681479
- Krt5: (TS21, RNA in situ)
- Ryk: (TS22, RNA in situ) PMID:14681479
- Cnn1: (TS22, RNA in situ) PMID:8550594
- Twist1: (TS25, RNA in situ)
- Lss: (TS22, RNA in situ) PMID:14681479
- Hsd17b12: (TS22, RNA in situ) PMID:14681479
- Ntan1: (TS22, RNA in situ) PMID:14681479
- Dsg2: (TS23, RNA in situ)
- Syne1: (TS22, RNA in situ) PMID:14681479
- Rnf149: (TS22, RNA in situ) PMID:14681479
- Nr2f6: (TS22, RNA in situ) PMID:14681479
- Fgf1: (TS22, RNA in situ) PMID:14681479
- Mat2b: (TS22, RNA in situ) PMID:14681479
- Chrm4: (TS22, RNA in situ) PMID:14681479
- Ube3c: (TS22, RNA in situ) PMID:14681479
- Adh7 (alcohol dehydrogenase 7 (class IV), mu or sigma polypeptide): (TS22, RNA in situ) PMID:14681479
- Plet1: (TS20, RNA in situ)
- Grm3: (TS22, RNA in situ) PMID:14681479
- Cdh17: (TS23, RNA in situ)
- Cpd: (TS22, RNA in situ) PMID:14681479
- B3gat3: (TS22, RNA in situ) PMID:14681479
- Foxd2: (TS22, RNA in situ) PMID:14681479
- Aebp1: (TS22, RNA in situ) PMID:14681479
- Ca3: (TS22, RNA in situ) PMID:14681479
- Atp5f1a (ATP synthase F1 subunit alpha): (TS22, RNA in situ) PMID:14681479
- Fgf12: (TS22, RNA in situ) PMID:14681479
- Pigv: (TS22, RNA in situ) PMID:14681479
- Sdhc: (TS22, RNA in situ) PMID:14681479
- Hs3st3a1: (TS22, RNA in situ) PMID:14681479
- Ror2: (TS25, RNA in situ)
- Tead2: (TS23, RNA in situ) PMID:21267068
- Gpam (glycerol-3-phosphate acyltransferase, mitochondrial): (TS22, RNA in situ) PMID:14681479
- AI606473: (TS22, RNA in situ) PMID:14681479
- Hk1: (TS22, RNA in situ) PMID:14681479
- Brwd1: (TS22, RNA in situ) PMID:14681479
- Mars1: (TS22, RNA in situ) PMID:14681479
- Inhba: (TS20, RNA in situ) PMID:7821227
- Ccnd2: (TS22, RNA in situ) PMID:14681479
- Tcp1: (TS20, RNA in situ)
- Gsx1 (GS homeobox 1): (TS22, RNA in situ) PMID:14681479
- Bcat2: (TS22, RNA in situ) PMID:14681479
- Zbtb16: (TS22, RNA in situ) PMID:14681479
- Pdhb: (TS22, RNA in situ) PMID:14681479
- Dctd: (TS22, RNA in situ) PMID:14681479

Identifier: EMAPA:17381
Parent terms: is a organ system; part of genitourinary system
Child terms with annotated genes: mesonephros (908); gonad primordium (185); genital tubercle (1602); gonad (7758); female reproductive system (5994); male reproductive system (7014); paramesonephric duct (300); genital swelling (74); developing vasculature of reproductive system (68); coelomic epithelium of reproductive system (92); reproductive system mesenchyme (538); reproductive system epithelium (505); reproductive system gland (1258); reproductive organ (1); external genitalia (662)
